# epidermal lamellar body membrane

Organism: Bos taurus
Source: Gene Ontology annotations
Aspect: cellular component
Evidence codes: IEA electronic annotation

The lipid bilayer surrounding an epidermal lamellar body, a specialized secretory organelle found in keratinocytes and involved in the formation of an impermeable, lipid-containing membrane that serves as a water barrier and is required for correct skin barrier function.

Genes annotated directly (1):
- ABCA12 (ATP binding cassette subfamily A member 12): located in, IEA

Identifier: GO:0097234
Parent terms: is a lamellar body membrane; part of epidermal lamellar body
